Organism: Caenorhabditis elegans
Source: Gene Ontology annotations
Aspect: molecular function
Evidence codes: IBA biological aspect of ancestor; IEA electronic annotation

Genes annotated directly (1):
- erfa-3 (GTP-eEF1A C-terminal domain-containing protein;Tr-type G domain-containing protein): enables, IBA

Genes annotated directly: enables, IEA (4):
erfa-1 mrpl-58 mtrf-1L T23B5.4

GO term: translation release factor activity
Involved in catalyzing the release of a nascent polypeptide chain from a ribosome.
Identifier: GO:0003747
Parent terms: is a translation termination factor activity
Child terms with annotated genes: translation release factor activity, codon specific (1); translation release factor activity, codon nonspecific (1)
